Compound: S-34324
Species: Homo sapiens
Database: Probes & Drugs

Targets (8):
- ADRA1A (adrenoceptor alpha 1A): biochemical pActivity 6.2
- ADRA1B (adrenoceptor alpha 1B): biochemical pActivity 6.2
- ADRA1D (adrenoceptor alpha 1D): biochemical pActivity 6.2
- ADRA2A (adrenoceptor alpha 2A): biochemical pActivity 8.1
- ADRA2B (adrenoceptor alpha 2B): biochemical pActivity 8.1
- ADRA2C (adrenoceptor alpha 2C): biochemical pActivity 8.1
- SLC6A2 (solute carrier family 6 member 2): biochemical pActivity 6.47
- SLC6A4 (solute carrier family 6 member 4): biochemical pActivity 7.11
